Transcription factor: ZNF267 (zinc finger protein 267)
Species: Homo sapiens
Database: ChEA3 tissue library, muscle
Content: genes co-expressed with the factor in samples of this tissue

Co-expressed genes (300):
RP11-295P9.13, UBXN8, C3orf86P, GPR65, SEPTIN14P19, CTD-2547E10.6, GJA9, AC007272.3, RP11-407P15.1, HCAR3, HCAR2, NOL10, FCGR1A, CD99P1, REP15, MGAM2, SCAMP1, CHST4, GLUD1P2, RP11-55J15.2, AC005779.2, CHRNB2, CEP164P1, SP140, PKD1L3,
LILRA3, RP4-777O23.3, RP11-403I13.4, NME2P1, RP11-262H14.11, RP11-1223D19.1, RP11-605P22.1, CCL27, TMED6, ZNF761, ERVK3-1, YTHDF3, AC092835.2, RNY4P13, SYNJ2BP-COX16, RP11-697N18.3, RP4-614O4.11, CTD-2313N18.7, C3orf85, CTD-2666L21.1, PSPC1P1, SRP54-AS1, SHQ1, TMEM247, RP13-644M16.4,
LMAN1L, CEACAM20, RP5-937E21.8, REG3A, ANTXRLP1, CYP4F2, RNASE2, PDZK1P1, FAM187B2P, GS1-600G8.4, GIMD1, AC004381.8, RP11-69H7.2, AC025263.3, CPLX3, XX-FW81066F1.2, FAM25BP, RP11-343C2.9, SIGLEC22P, PPP1R2P1, RP11-686G8.1, MRPL35P3, UOX, RP11-529I21.2, AC016582.2,
RP11-433C9.3, SMIM2, GLUD1P6, C11orf97, RP11-343C2.7, DEFB131A, BMS1, RP11-322N21.2, HAPSTR1, ANKRD62P1, SAA2-SAA4, GOLGA8M, IGHE, CTD-2285G11.1, RP11-848G14.2, IMPA1P1, OOSP1, TCL1B, CYP4A26P, DEFB109B, CASP8AP2, ENPP7P3, ZNF550, RNF186, ALPP,
RP11-1223D19.2, RP11-382B18.5, SPTLC1P1, CCDC196, PRSS2, ULK4P2, CTC-479C5.6, OR7E101P, CALHM6, CTC-295J13.3, SMURF2P1, AC108938.5, RP11-586K12.13, RP11-15B24.3, MS4A15, ATXN3L, CLEC20A, SUGT1P3, HSD3B1, RP11-73B2.6, RP11-77K12.5, RP11-536P16.4, SRD5A2, ENPP7P4, PRSS51,
PFN1P3, RP11-213G2.1, RNASE7, OR5H5P, NBPF5P, ZNF969P, PARP4P3, HNRNPCP2, FAM25A, RP11-741G21.1, CD48, AC144568.4, RP11-508N22.9, TDH, UBE2Q2P6, RPS21P4, RP11-113D6.10, RP3-465N24.5, RP11-145E5.5, LINC00431, TRIM26BP, GRAMD4P2, AC003958.1, KRT41P, OR4A40P,
RP11-475I24.9, ANTXRL, RP11-353N4.5, GJB4, RPL23AP51, LDHAL6B, WHR1B, HSFY2, RAB40AL, RP11-192N10.2, RRN3P2, AC007389.1, MIPEPP3, RP11-84A14.6, RIOX1, IFITM4P, RP11-131M6.1, DCP1A, RP11-402G3.5, AC090958.5, AC093642.5, RNF2P1, MUC22, PPP1R2P2, MT1X,
NUPR2, PGBD4P3, DEFB109D, UBE2Q2P16, ABCB1, ACMSD, ATE1OSP, RP11-495P10.10, SIGLEC14, AC000095.12, RP11-844P9.2, RP11-206L10.8, ANKRD18CP, SNX18P26, RP11-369J21.13, KRTAP5-2, RP11-23J9.7, PFN1P4, HCG22, ACSM4, SLC25A51, USP3, IL2RA, PPP1R2P6, ZBTB32,
RP11-1221G12.2, SFTA2, PGA4, AC009120.3, RP11-574K11.31, ZFP92, PDXDC2P, LINC00674, RP11-368J21.3, RP11-294C11.9, RP11-440I14.4, SIGLEC6, RP11-403I13.9, RP11-303G3.6, XXBAC-BPG32J3.20, H3P4, ALG10, CSPG4P5, OR4N2, LMO7DN, IFT70B, AL365273.1, RP11-204M4.2, OR5BK1P, CSPG4P3Y,
UGT2B7, HCG27, PPP1R2, RP3-461F17.3, RP11-83J16.3, HLA-DRB6, CSPG4P4Y, FAM91A3P, SASH3, HMGN2P20, ESRRAP2, RP11-27I1.4, OR5BT1P, VMA12, SNX18P2, HMGN2P27, ALPI, RP11-403P17.5, AC243587.1, HMGN2P5, RP11-141C7.5, CSNK1G1, BP-2171C21.2, RP11-236F9.2, UCHL3,
RP11-166N6.3, GPR79P, RP11-104G3.2, SPINK7, RP11-885B4.2, AC090774.2, RP11-505K9.4, TEX21P, RPSAP41, RP11-96L14.7, RP11-756A22.7, ZBTB45P1, NKAPP1, TMEM238L, IDSP1, RPL23AP53, MOXD2P, TM4SF19, RP11-553K23.2, NR2E3, RNASE3, LILRA4, RP11-474N8.9, VPS11, RP11-119D9.4,
RP11-81A22.5, KRT18P12, RP11-402G3.3, CYP2G1P, RP11-322E11.6, AC010547.9, DPPA2P4, TRGV3, RP11-346J10.2, RP11-497H16.7, RP11-157L3.6, KLRA1P, BMS1P7, CTC-459F4.6, ZNF337, RP11-763B22.3, KIZ, CYP2G2P, MISFA, ACKR5, AC129778.2, DEFA5, DEFB109A, RP11-335G20.7, FAM74A3
